TCFL5 (transcription factor like 5)
Homo sapiens, ChEA3 tissue library, colon

Content: genes co-expressed with the factor in samples of this tissue

Co-expressed genes (300):
IPO7, DHX40, CSE1L, RFC1, WDCP, NUP133, CKAP2, IPO5, MSH2, NAP1L1, XRN2, CCT6A, TFAM, NCAPD3, PRPF4, PFKM, CKAP5, RCBTB1, LRPPRC, DLGAP5, ZNF146, LMBR1, XPO5, AHCY, NCAPG2,
GMPS, PUS7, NUP160, CBFB, KIF11, TXLNG, UTP14A, WDHD1, RSL1D1, HS2ST1, TXNRD3, NCAPD2, CAMSAP1, LRRC20, TNPO3, KIF14, DDX21, CENPI, FBXO45, DEPDC1B, ALKBH8, ELP1, SNRNP48, AGBL5, CBX8,
EIF2S1, COPS2, BUB1, GTF3C3, UBE3C, SSB, RMP64, SMYD3, CCT2, CHD4, UBA2, IFT52, DHX9, RACGAP1, KIF4A, ERCC6L, NUP107, CLTCL1, CDC25C, ZFP1, CEP55, SLBP, BZW2, GTF2F2, TRMT61B,
NEMP1, SOCS7, ATP6V1E2, NUP98, CENPF, CCT4, HAUS6, HABP4, RPA1, PTPN11, AURKA, FANCM, RRP1B, POLR2B, LRRC58, ETF1, TOPBP1, GEMIN5, SUPT16H, CDK1, FYTTD1, PPAT, BAZ1B, SAE1, DNAJC6,
RPL4, CCNB1IP1, ZNF367, SET, CAMK2N2, MRGBP, NEK2, ABCF2, TBCE, ZNF670, DBF4, RPUSD4, UBFD1, DDIAS, THAP12, NAE1, USP1, NKRF, EIF2B3, GID8, RRM1, NUCKS1, HMMR, VBP1, LSM14B,
DNM1L, XPO1, NUP205, ANKRD27, CDCA7L, CENPH, CCDC87, VMA21, RARS1, EIF2A, NMD3, MCM8, SMC3, ABCE1, PLEKHA8, CEBPZ, GTF2H3, IARS1, SS18L1, PHKA1, EIF1AX, SMC4, PLK4, SMG8, NOC3L,
XPOT, PDCD7, TRIM37, MRM2, CKAP2L, DCTN4, CLNS1A, CTR9, TFDP1, RBAK, ANLN, FANCE, EFTUD2, CCT7, MCM2, DCLRE1A, SNTA1, NCBP1, POLR1B, FAM220A, BLM, DNAJA2, YTHDF1, PKP4, AIF1L,
NUSAP1, MCM6, MCM3, RAN, EIF3E, DIS3, RABEP1, ICE1, EPOP, ALKBH2, SGO2, TCAF1, TOMM34, AHCTF1, GTF3C4, NAA15, RGS9BP, KDM1A, CCT8, ARL13B, HCN2, C4orf46, NIFK, TYW1, SAPCD2,
ATP5MF-PTCD1, SND1, DDX50, NCAPG, MSANTD4, ARHGAP11A, RNMT, RPL7, BLTP2, MAD2L1, MTHFD2, USP39, CTNNAL1, CDC7, RBM27, TMEM38B, DDX24, ZNF416, CHEK1, TSN, ENTR1, CDCA2, CSNK2A1, TPX2, PGM2,
RFC3, MASTL, PCGF6, PRDX1, GINS1, RPL7A, MCM4, CSNK2A2, RUVBL2, DBIL5P, ZNF770, MATCAP2, SELENOI, FIGNL1, CENPA, QSOX2, INTS13, ECT2, RP11-573D15.1, POLR1E, PRC1, NPM1, AC004381.6, ABCB7, XRCC5,
RFWD3, STK32C, RYK, SSRP1, TEX10, BRD7, CFAP97, GATC, ZNF286A, PGAM5, EIF2S3, CDCA4, TCF19, RPL5, SMARCC1, EXTL2, TRAP1, E2F1, CBX3, ZNF280C, WDR75, RBM12, ALS2, PPM1G, RPS7,
BTF3L4P2, DNA2, FUBP3, HEXIM2, ARMC1, EEF1A1, HSPD1, ZNF887P, YEATS2, RAE1, FAM199X, NKAPD1, BMAL2, PFN2, VRK1, CDC6, RRN3, RSL24D1, DDX10, CENPE, AP3M2, MTPN, HDAC3, PMPCB, GLO1
